ZNF23 (zinc finger protein 23)
Homo sapiens, DoRothEA, low-confidence levels D and E

Confidence scale: A (highest, curated) to E (lowest, predicted from motifs or co-expression)

Confidence E, positive mode of regulation (151):
LETMD1, MDC1, CCDC57, MSTO1, FAM47E, RBM28, MCM3AP, ZNF7, VPS13A, NR2C2, ERVK3-1, ERVW-1, CFLAR, COA5, VPS52, STAG3, DCAF8, ZNF397, TYW5, RBM33, SZT2, PPIL2, WDR90, ATG2B, TTC32,
ZSCAN29, CEP295, JMJD7-PLA2G4B, ZNF765, ENOSF1, CRYGS, NEURL4, LTB4R2, DCST1, ATR, PRPF40B, SEPSECS, UVSSA, DOP1A, PHF7, SRSF11, BAZ2A, RNPC3, ZKSCAN8, WDR11, SFSWAP, TAF1C, ALKBH6, STRADA, POLN,
MDN1, WDR73, MAN2C1, CUL9, GIGYF1, BBS1, DNHD1, TRIM41, ATOSA, ZZEF1, SNX15, FAN1, CRIPAK, POM121, SETDB1, SMPD4, MYSM1, NAA40, LHX4, HTT, ZNF783, TSSK4, ZMIZ2, ZNF112, HPS4,
KLHL36, ANAPC2, TECTA, WDR19, KMT2B, DNAH1, CREBZF, PIGG, NKTR, EDC4, GOLGA1, RUSF1, MTA1, SECISBP2, MAPRE3, LMLN, KHNYN, HECTD4, CPSF7, ZNF736, FAM156A, ZRANB2, BTAF1, IKZF4, MASP2,
PEX1, CIAO1, GON4L, GOLGA8R, PIKFYVE, NBPF9, STX16-NPEPL1, KRTCAP2, ARIH2, THAP6, GOLGB1, TSC1, INCA1, FUS, RTEL1-TNFRSF6B, LAT, KMT2D, ANKHD1, GDF9, ZNF175, ARFGAP1, GANC, DDX39B, FBXO9, ANKRD11,
SMARCC2, DHX38, RTEL1, TUBGCP6, CCNL2, SUGP2, ZNF655, PCSK7, SARM1, CCDC14, NPIPA7, CLK2, SF3B1, ZNF75A, ZNF337, TNRC6A, MSH5, SPNS1, MTCP1, MC1R, RIC3, LENG8, SLC9A8, DMTF1, RPAIN,
ANKZF1
